Organism: Homo sapiens
Source: ChEA3 tissue library, skin
Content: genes co-expressed with the factor in samples of this tissue

Co-expressed genes (300):
KDM7A, CTNND1, ATP11B, FRMD4B, LNPEP, CRYBG1, HECTD1, VAV3, ARHGEF12, DSC3, DSP, MYCBP2, SACK1B, IQGAP1, DIP2B, MEF2A, DSG3, SYNE2, SLK, STRN, TP63, CAST, EHF, EXOC6B, TET2,
ITSN2, MAST4, RAPGEF5, PTPN3, PATJ, SESN3, FAT2, ARHGAP32, PTPRE, CLCA2, FGD6, VPS13D, MTSS1, DICER1, RAB27B, WDR26, MBNL3, TAOK1, WWP1, CRYBG3, IL36R, CCSER2, ANKHD1, SOS2, RALGAPA1,
RBL2, MACF1, ABCA12, PTBP3, LRBA, TMEM154, DOCK9, PPP4R3B, DSC1, ARHGAP5, DST, SPEN, MTRF1LP2, IL18R1, TC2N, HIPK3, MCC, HSPA4L, KTN1, AFF4, GAB1, UTRN, BLTP1, ERAP1, RPS6KA3,
GCOM1, PRKCH, EFCAB14, DOP1A, ABLIM1, ADAM17, MTUS1, SOS1, RNF43, AHR, WASL, NCKAP1, GRHL1, POF1B, ARAP2, MICAL2, SYK, CNOT6L, KDM1B, GAREM1, BRAF, KAT6A, CEP350, KLF3, SH3GLB1,
TNFSF10, KIF13B, KDM3A, DENND6A, KIAA1671, PNRC1, MAP3K2, DSC2, CPEB4, RPL13AP5, AHNAK2, DENND4C, ELK4, HIVEP1, MEGF9, SPG11, AHNAK, CYLD, ESRP1, NCOA1, EMB, PALMD, ZNF436, RALGAPA2, PTPN13,
RAPH1, WDFY3, PLD1, MNDA, PIK3C2G, UBE2H, CLIP1, SPINK5, MPZL2, ARFGEF2, FAM110C, SERPINB5, DSG1, HERC3, RELCH, PLXDC2, HMGN1P7, MFSD6, RNF144B, GOLGB1, PPL, USP25, ASH1L, GAPDHP49, ASXL2,
ACAP2, AKAP13, CDH1, FHIP1A, CCDC186, ITPR2, IDE, SMG1P1, MYO5B, SMG1, FRYL, C1orf21, SNRK, TRAJ22, LNX2, APPL1, SPAG9, SETX, CASP1P2, ATP7B, TMEM273, PKP1, SDR42E1, BRWD1, SGMS1,
BICD2, WDR47, GPCPD1, ZNRF2, DAPP1, SP1, PIK3R1, FLG2, RANBP2, RIOK3, GSDMC, MBD2, FLG, MXD1, HIVEP2, LY75-CD302, ZNF770, REL, WNK1, SVIL, CAMSAP2, MARF1, JAK2, NIPBL, IFFO2,
MED13L, MED13, TMEM131, PDK3, ESYT2, MGAT4A, LGALS8, N4BP1, SPOPL, ITGAV, BHLHE40, NAMPT, EGFR, PRRG4, TCP11L2, RCOR1, TTC39B, EXPH5, PLEKHG1, UBR3, PSEN1, PDCD6IP, ANKRD17, MCTP2, IFI16,
AFDN, ARHGEF34P, ATP13A4, ENDOD1, CUL3, DDI2, MAP7, RORA, CCNL2P1, RNF169, RANBP9, USP12, RNF19A, SLFN5, ZFYVE9, TRIP12, CLDN1, DMXL1, IRF6, ANKRD12, CREG1, USP24, COL17A1, ATP10D, RALGAPB,
IL1RAP, ATG2B, ZBTB1, GJB6, HERC1, GALNT3, CLASP1, ADAM28, NDEL1, PIK3CB, ALDH3A2, FCHO2, ZC3H6, TNKS2, STON2, PELI1, BACH1, GCSAM, VPS54, CHD2, PLA2R1, CDS1, TMEM123, SCEL, REV1,
ARHGEF3, AP1G1, PTGER4, MCL1, NDRG1, DDX6, TRIM29, RCAN3, SLC25A15P5, CCSER1, CAB39, MBOAT2, KIDINS220, AKAP11, PDS5A, GOLGA4, ITPR1, PCM1, SPIRE1, DENND2D, NEBL, GSK3B, TIAM1, MTMR3, LIPN

Transcription factor: ELF1 (E74 like ETS transcription factor 1)
